GO term: oxygen binding
Species: Homo sapiens
Database: Gene Ontology annotations
Description: Binding to oxygen (O2).
Identifier: GO:0019825
Parent terms: is a small molecule binding
Aspect: molecular function
Evidence codes: IBA biological aspect of ancestor; IDA direct assay; IEA electronic annotation; IPI physical interaction; NAS non-traceable author statement; TAS traceable author statement

Genes annotated directly (19):
- CBS (cystathionine beta-synthase): enables, IDA PMID:24515102
- CYP8B1 (cytochrome P450 family 8 subfamily B member 1): enables, TAS PMID:10051404
- NGB (neuroglobin): enables, IDA PMID:11029004; IEA; IBA
- CYP2E1 (cytochrome P450 family 2 subfamily E member 1): enables, TAS PMID:3233219
- HBB (hemoglobin subunit beta): enables, IDA PMID:11747442; IDA PMID:28066926; IEA
- CYP3A7 (cytochrome P450 family 3 subfamily A member 7): enables, TAS PMID:2722762
- CYP1A1 (cytochrome P450 family 1 subfamily A member 1): enables, TAS PMID:1691986
- CYP2C19 (cytochrome P450 family 2 subfamily C member 19): enables, TAS PMID:3442670
- CYP26A1 (cytochrome P450 family 26 subfamily A member 1): enables, TAS PMID:9228017
- CYP3A4 (cytochrome P450 family 3 subfamily A member 4): enables, TAS PMID:2492107; TAS PMID:3460094; IEA
- CYGB (cytoglobin): enables, IDA PMID:11893755; IEA
- CYP2A7 (cytochrome P450 family 2 subfamily A member 7): enables, TAS PMID:7864805
- CYP2C18 (cytochrome P450 family 2 subfamily C member 18): enables, TAS PMID:8110777
- ALB (albumin): contributes to, IDA PMID:16283771
- CYP4B1 (cytochrome P450 family 4 subfamily B member 1): enables, TAS PMID:2574990
- CYP19A1 (cytochrome P450 family 19 subfamily A member 1): enables, TAS PMID:2848247
- CYP2F1 (cytochrome P450 family 2 subfamily F member 1): enables, TAS PMID:1974816; IEA
- CYP3A5 (cytochrome P450 family 3 subfamily A member 5): enables, TAS PMID:2732228; IEA
- CYP17A1 (cytochrome P450 family 17 subfamily A member 1): enables, TAS PMID:2808364

Genes annotated directly: enables, IEA (11):
HBG1, HBZ, HBQ1, HBA1, SOD2, HBD, MB, ADGB, HBG2, HBE1, HBM

Complexes and other annotated entities (10):
- Embryonic hemoglobin Gower-1 complex: enables, IPI PMID:11159543
- Hemoglobin E complex: enables, IPI PMID:11159543
- Hemoglobin HbA complex: enables, IPI PMID:16765986
- Hemoglobin HbA2 complex: enables, IPI PMID:11307949
- Hemoglobin HbF Variant 1 complex: enables, NAS PMID:881729
- Hemoglobin HbF Variant 2 complex: enables, NAS PMID:881729
- Hemoglobin HbH complex: enables, NAS PMID:8114096
- Hemoglobin Portland-1 Variant 1 complex: enables, IPI PMID:7543751
- Hemoglobin Portland-1 Variant 2 complex: enables, IPI PMID:7543751
- Hemoglobin Portland-2 complex: enables, IPI PMID:11159543
